autosomal recessive intellectual developmental disorder 72
Homo sapiens, Rat Genome Database disease ontology annotations

An autosomal recessive intellectual developmental disorder that has material basis in homozygous mutation in the METTL5 gene on chromosome 2q31.

Identifier: DOID:0080765
Synonyms: autosomal recessive mental retardation 72; MRT72
Parent terms: is a autosomal recessive intellectual developmental disorder
Evidence codes: IAGP association of genotype and phenotype

Genes annotated directly (1):
- METTL5 (methyltransferase 5, N6-adenosine): IAGP from ClinVar; IAGP from OMIM; IAGP from ClinVar PMID:25741868; 1 more
